Organism: Mus musculus
Source: Rat Genome Database disease ontology annotations
Evidence codes: IAGP association of genotype and phenotype; IMP mutant phenotype; ISO sequence orthology

Genes annotated directly (9):
- Arid1a (AT-rich interaction domain 1A): ISO from ClinVar PMID:25741868
- Cdon (cell adhesion associated, oncogene regulated): IMP PMID:27935818
- Ctcf (CCCTC-binding factor): ISO from ClinVar
- Ctnnd2 (catenin delta 2): ISO from ClinVar PMID:25741868
- Dnm1l (dynamin 1-like): ISO from ClinVar PMID:20696759
- Hesx1 (homeobox gene expressed in ES cells): IAGP from MouseDO; ISO from OMIM; ISO from ClinVar PMID:11136712; 1 more
- Nipbl (NIPBL cohesin loading factor): ISO from ClinVar PMID:25741868
- Ralgapb (Ral GTPase activating protein, beta subunit (non-catalytic)): ISO from ClinVar PMID:25741868
- Shh (sonic hedgehog signaling molecule): ISO from ClinVar PMID:25741868

Further genes annotated to more specific terms (2):
Nfix, Pax6

Disease: septooptic dysplasia
A syndrome characterized by the classical triad of optic nerve hypoplasia, pituitary gland hypoplasia and midline brain defects that has material basis in heterozygous, homozygous, or compound heterozygous mutation in the homeobox gene HESX1 on chromosome 3p14.
Identifier: DOID:0060857
Synonyms: De Morsier syndrome; septo-optic dysplasia; septooptic dysplasias; septo-optic dysplasia sequence; septo optic dysplasia with growth hormone deficiency; SOD
Parent terms: is a autosomal genetic disease; is a syndrome; is a Nervous System Malformations
Child terms with annotated genes: Marshall-Smith syndrome (1); bilateral optic nerve hypoplasia (1); Combined Pituitary Hormone Deficiency 5 (1)
